# MATH domain binding

Organism: Caenorhabditis elegans
Source: Gene Ontology annotations
Aspect: molecular function
Evidence codes: IPI physical interaction

Binding to a meprin and TRAF homology (MATH) domain.

Genes annotated directly (2):
- mei-1 (Meiotic spindle formation protein mei-1): enables, IPI with mel-26 PMID:22621901
- unc-89 (Muscle M-line assembly protein unc-89): enables, IPI with mel-26 PMID:22621901

Identifier: GO:0090736
Parent terms: is a protein domain specific binding
